Organism: Mus musculus
Source: MSigDB 2026.2.Mm, Mammalian Phenotype Ontology

Members (9):
- Prickle1 (prickle planar cell polarity protein 1)
- Foxd3 (forkhead box D3)
- Arhgef7 (Rho guanine nucleotide exchange factor)
- Amot (angiomotin)
- Rax (retina and anterior neural fold homeobox)
- Nckap1 (NCK-associated protein 1)
- Gt(ROSA)26Sor (gene trap ROSA 26, Philippe Soriano)
- Rac1 (Rac family small GTPase 1)
- Gdf3 (growth differentiation factor 3)

Gene set: MP_ABNORMAL_ANTERIOR_VISCERAL_ENDODERM_CELL_MIGRATION
any anomaly in the movement of the cells of the extraembryonic tissue that is responsible for the proper orientation of the anterior-posterior axis of the embryo and for appropriate patterning of adjacent embryonic tissue
Exact source: MP:0011255
